Phosphoproteomics platelets Perseus ttest: P<0.05 and log2 fold<-1
Homo sapiens, Enrichr library Enrichr Users Contributed Lists 2020

Set type: gene lists contributed by users
Resource: https://maayanlab.cloud/Enrichr

Genes (21):
- ADCY9 (adenylate cyclase 9)
- ARHGEF12 (Rho guanine nucleotide exchange factor 12)
- CASS4 (Cas scaffold protein family member 4)
- DOCK8 (dedicator of cytokinesis 8)
- EPB41 (erythrocyte membrane protein band 4.1)
- FYN (FYN proto-oncogene, Src family tyrosine kinase)
- GAPVD1 (GTPase activating protein and VPS9 domains 1)
- HSP90AB1 (heat shock protein 90 alpha family class B member 1)
- HSP90AB3P (heat shock protein 90 alpha family class B member 3, pseudogene)
- LIMS1 (LIM zinc finger domain containing 1)
- MOB1A (MOB kinase activator 1A)
- MOB1B (MOB kinase activator 1B)
- PACS1 (phosphofurin acidic cluster sorting protein 1)
- RHBDF2 (rhomboid 5 homolog 2)
- SRC (SRC proto-oncogene, non-receptor tyrosine kinase)
- STX4 (syntaxin 4)
- TLN1 (talin 1)
- TMEM245 (transmembrane protein 245)
- TREML1 (triggering receptor expressed on myeloid cells like 1)
- YES1 (YES proto-oncogene 1, Src family tyrosine kinase)
- ZYX (zyxin)
